PNU-292137
Homo sapiens, Probes & Drugs

Targets (11):
- CCNA1 (cyclin A1): biochemical pActivity 7.43
- CCNA2 (cyclin A2): biochemical pActivity 7.43
- CCNB1 (cyclin B1): biochemical pActivity 6.57
- CCNB2 (cyclin B2): biochemical pActivity 6.57
- CCNB3 (cyclin B3): biochemical pActivity 6.57
- CCNE1 (cyclin E1): biochemical pActivity 7.04
- CCNE2 (cyclin E2): biochemical pActivity 7.04
- CDK1 (cyclin dependent kinase 1): biochemical pActivity 6.57
- CDK2 (cyclin dependent kinase 2): biochemical pActivity 7.43
- CDK5 (cyclin dependent kinase 5): biochemical pActivity 6.94
- CDK5R1 (cyclin dependent kinase 5 regulatory subunit 1): biochemical pActivity 6.94
